Organism: Schizosaccharomyces pombe
Source: PomBase single-locus phenotype annotations

Genes whose perturbation gives this phenotype (12):
- atg8 (autophagy-associated protein Atg8): atg8delta (deletion, cell growth assay) PMID:37553386
- atm1 (ABC family Fe transporter Atm1): atm1delta (deletion, cell growth assay) PMID:16306692; atm1delta (deletion, cell growth assay) PMID:16849797
- cfr1 (CHS5-like protein Cfr1): cfr1delta (deletion, cell growth assay) PMID:27974503
- cnx1 (calnexin Cnx1): cnx1-Degron-DAmP (unknown, Not assayed or wild type, cell growth assay) PMID:22682253; cnx1-ss14 (partial_amino_acid_deletion, Not assayed or wild type, cell growth assay) PMID:17230581; cnx1-smini (partial_amino_acid_deletion, Not assayed or wild type, cell growth assay) PMID:17230581
- cta4 (P-type calcium transport ATPase Cta4): cta4delta (deletion, Other) PMID:22132152
- epr1 (ATPase co-chaperone protein): epr1-AIM (amino_acid_mutation, Overexpression, cell growth assay) PMID:32735772; epr1-FFAT (amino_acid_mutation, Overexpression, cell growth assay) PMID:32735772; epr1delta (deletion, cell growth assay) PMID:32735772; 1 more
- gpt1 (UDP-glucose--glycoprotein glucosyltransferase Gpt1): gpt1delta (deletion, cell growth assay) PMID:22682253
- hut1 (UDP-galactose transporter HUT1): hut1delta (deletion, cell growth assay) PMID:11284010
- hva22 (ER membrane organization protein, HVA22/TB2/DP1 family protein): hva22delta (deletion, cell growth assay) PMID:37553386; rop1delta97-166 (partial_amino_acid_deletion, Not assayed or wild type, cell growth assay) PMID:37553386; rop1delta106-114 (partial_amino_acid_deletion, Not assayed or wild type, cell growth assay) PMID:37553386; 3 more
- ire1 (serine/threonine protein kinase Ppk4): ire1delta (deletion, cell growth assay) PMID:32735772; ire1delta (deletion, cell growth assay) PMID:41259369; ire1delta (deletion, cell growth assay) PMID:22682253
- scs2 (VAP family protein): scs2delta (deletion, cell growth assay) PMID:32735772
- scs22 (VAMP/synaptobrevin-associated protein family protein): scs22delta (deletion, cell growth assay) PMID:32735772

Phenotype: sensitive to dithiothreitol
A phenotype observed in the vegetative growth phase of the life cycle in which cells show increased sensitivity to 1,4-dithiothreitol (DTT). Cells stop growing (and may die) at a concentration of dithiothreitol that allows wild type cells to grow.
Identifier: FYPO:0000843
Synonyms: hypersensitive to dithiothreitol; sensitive to 1,4-dithiothreitol; sensitive to dithiothreitol during vegetative growth; sensitive to DTT
Parent terms: is a increased sensitivity to chemical during vegetative growth
